Organism: Mus musculus
Source: Enrichr library MGI Mammalian Phenotype Level 4 2024
Set type: genes associated with a phenotype
Resource: http://www.informatics.jax.org/

Genes (26):
- Lta (lymphotoxin A)
- Arid3a (AT-rich interaction domain 3A)
- Cd22 (CD22 antigen)
- Btk (Bruton agammaglobulinemia tyrosine kinase)
- Tnfsf13b (tumor necrosis factor (ligand) superfamily, member 13b)
- Fas (Fas cell surface death receptor)
- Sh2d1a (SH2 domain containing 1A)
- Ighm (immunoglobulin heavy constant mu)
- Erg (ETS transcription factor)
- Bmal1 (basic helix-loop-helix ARNT like 1)
- Npy1r (neuropeptide Y receptor Y1)
- Plcg2 (phospholipase C, gamma 2)
- Syk (spleen tyrosine kinase)
- Atp11c (ATPase, class VI, type 11C)
- Nfkb2 (nuclear factor of kappa light polypeptide gene enhancer in B cells 2, p49/p100)
- Lrrc8a (leucine rich repeat containing 8A VRAC subunit A)
- Sh3bp2 (SH3-domain binding protein 2)
- Bach2 (BTB and CNC homology, basic leucine zipper transcription factor 2)
- Cd79b (CD79B antigen)
- St6gal1 (beta galactoside alpha 2,6 sialyltransferase 1)
- Dsg3 (desmoglein 3)
- Pdia6 (protein disulfide isomerase associated 6)
- Zbtb1 (zinc finger and BTB domain containing 1)
- Blnk (B cell linker)
- Lyn (Lyn proto-oncogene, Src family tyrosine kinase)
- Paxx (non-homologous end joining factor)

Gene list: Decreased Transitional Stage B Cell Number MP:0008190
